# fungal-type cell wall organization

Organism: Schizosaccharomyces pombe
Source: Gene Ontology annotations
Aspect: biological process
Evidence codes: IBA biological aspect of ancestor; IMP mutant phenotype; NAS non-traceable author statement

A process that is carried out at the cellular level which results in the assembly, arrangement of constituent parts, or disassembly of the fungal-type cell wall.

Genes annotated directly (6):
- gab1 (Pig-U family GPI transamidase subunit): involved in, NAS PMID:15003443
- gpi16 (pig-T family GPI synthesis protein): involved in, NAS PMID:15003443
- gpi8 (GPI-anchor transamidase): involved in, NAS PMID:15003443
- gpi17 (putative pig-S family phosphatidylinositol-glycan biosynthesis protein): involved in, NAS PMID:15003443
- exg2 (glucan glucosidase exg2): involved in, IMP PMID:20852022
- gaa1 (GPI-anchor transamidase complex subunit Gaa1): involved in, NAS PMID:15003443

Genes annotated directly: involved in, IBA (10):
- cwh43 (glycosylceramide biosynthesis protein)
- ppb1 (calcium-dependent serine/threonine protein phosphatase calcineurin catalytic subunit Ppb1)
- gas5 (1,3-beta-glucanosyltransferase Gas5)
- gas2 (1,3-beta-glucanosyltransferase Gas2)
- gas1 (1,3-beta-glucanosyltransferase Gas1)
- psu1 (beta-glucosidase Psu1)
- ghs2 (glucosidase)
- knh1 (KRE9-like protein)
- SPOM_SPAC23H3.11C (glucosidase)
- pun1 (SUR7 family protein)

Complexes and other annotated entities (1):
- GPI-anchor transamidase complex: involved in, NAS PMID:15003443

Further genes annotated to more specific terms (13):
- aah1 (GPI-anchored glycosyl hydrolase family 13 protein)
- isp3 (protein isp3)
- mde10 (ADAM family peptidase Mde10)
- chs1 (chitin synthase I)
- aah3 (GPI-anchored glycosyl hydrolase family 13 protein)
- cda1 (chitin deacetylase Cda1)
- eng2 (endo-1,3(4)-beta-glucanase)
- exg3 (cell wall glucan 1,3-beta-glucosidase Exg3)
- rgf2 (RhoGEF for Rho1 Rgf2)
- exg1 (cell wall glucan 1,6-beta-glucosidase Exg1)
- agn2 (glucan endo-1,3-alpha-glucosidase Agn2)
- agn1 (cell wall glucan endo-1,3-alpha-glucosidase Agn1)
- eng1 (cell septum surface endo-1,3-beta-glucanase Eng1)

Identifier: GO:0031505
Parent terms: is a cell wall organization; is a fungal-type cell wall organization or biogenesis
Child terms with annotated genes: fungal-type cell wall disassembly (7); fungal-type cell wall assembly (8)
